microRNA set: ASAP complex (GO:0061574)
Species: Homo sapiens
Database: miEAA, GO Annotations indirect mature

microRNAs (136):
hsa-miR-373-5p, hsa-miR-5197-3p, hsa-miR-3189-5p, hsa-miR-324-5p, hsa-let-7f-5p, hsa-miR-6798-5p, hsa-miR-5586-3p, hsa-miR-18a-5p, hsa-miR-187-5p, hsa-miR-3689c, hsa-miR-5692c, hsa-miR-30b-3p, hsa-miR-331-3p, hsa-miR-6799-5p, hsa-miR-4640-3p, hsa-miR-93-3p, hsa-miR-6856-3p, hsa-miR-6745, hsa-miR-149-3p, hsa-miR-1293, hsa-miR-520d-5p, hsa-miR-6779-5p, hsa-miR-371b-5p, hsa-miR-6877-5p, hsa-miR-4487,
hsa-miR-548a-3p, hsa-miR-342-5p, hsa-miR-34a-3p, hsa-miR-1296-5p, hsa-miR-616-5p, hsa-miR-548c-3p, hsa-miR-6791-5p, hsa-miR-134-3p, hsa-miR-6766-5p, hsa-miR-3163, hsa-miR-5692b, hsa-miR-3160-3p, hsa-miR-149-5p, hsa-miR-4726-5p, hsa-miR-93-5p, hsa-miR-16-5p, hsa-miR-5582-3p, hsa-miR-5585-5p, hsa-miR-4483, hsa-miR-7106-5p, hsa-miR-4292, hsa-miR-4307, hsa-miR-4649-5p, hsa-miR-548ax, hsa-miR-877-5p,
hsa-miR-7108-5p, hsa-miR-1227-5p, hsa-miR-6852-5p, hsa-miR-6756-5p, hsa-miR-5589-5p, hsa-miR-6825-5p, hsa-miR-615-3p, hsa-miR-1273h-5p, hsa-miR-548ar-3p, hsa-miR-6785-5p, hsa-miR-6742-5p, hsa-miR-497-5p, hsa-miR-4323, hsa-miR-1277-5p, hsa-miR-128-1-5p, hsa-miR-106b-5p, hsa-miR-590-3p, hsa-miR-6883-5p, hsa-miR-548ao-5p, hsa-miR-1324, hsa-miR-6776-5p, hsa-miR-4728-5p, hsa-miR-30c-5p, hsa-miR-6762-5p, hsa-miR-766-5p,
hsa-miR-3187-3p, hsa-miR-6845-5p, hsa-miR-6729-5p, hsa-let-7g-5p, hsa-miR-7151-3p, hsa-miR-663b, hsa-miR-10b-5p, hsa-miR-484, hsa-miR-1226-3p, hsa-miR-888-3p, hsa-miR-759, hsa-miR-6881-5p, hsa-miR-340-5p, hsa-miR-506-3p, hsa-miR-324-3p, hsa-miR-222-3p, hsa-miR-888-5p, hsa-miR-3689b-3p, hsa-miR-4789-3p, hsa-miR-15a-5p, hsa-miR-7114-5p, hsa-miR-1233-5p, hsa-miR-4640-5p, hsa-miR-3662, hsa-miR-6838-5p,
hsa-miR-1278, hsa-miR-4311, hsa-miR-221-3p, hsa-miR-3714, hsa-miR-196a-5p, hsa-miR-7153-3p, hsa-miR-4529-5p, hsa-miR-548az-3p, hsa-miR-128-2-5p, hsa-miR-3185, hsa-miR-6778-5p, hsa-miR-378a-5p, hsa-miR-424-5p, hsa-miR-6736-5p, hsa-miR-124-3p, hsa-miR-548f-3p, hsa-miR-6780a-5p, hsa-miR-548e-3p, hsa-miR-548v, hsa-miR-92a-3p, hsa-miR-218-5p, hsa-miR-195-5p, hsa-miR-539-5p, hsa-miR-567, hsa-miR-1283,
hsa-miR-92a-2-5p, hsa-miR-3910, hsa-miR-4701-3p, hsa-miR-1262, hsa-miR-363-5p, hsa-miR-15b-5p, hsa-miR-548m, hsa-miR-524-5p, hsa-miR-3689a-3p, hsa-miR-378a-3p, hsa-miR-558
